Organism: Danio rerio
Source: FishEnrichr library Anatomy GeneRIF Predicted zscore
Set type: genes predicted for the term from their co-expression with genes already linked to it

Genes (51):
gpc4, ddx27, tp53, ctcf, atp2b1a, cyp26a1, nanog, sox3, fbl, snw1, mych, sall4, vox, dvl2, etv4, ddx39ab, hdac1, vangl2, vgll4l, sfrp1a, fgfr1a, ruvbl1, smo, sox11a, uhrf1,
apela, her7, bmp4, rbmx, chd7, brd2a, snai1a, sox11b, sae1, smarca4a, pou5f3, yap1, akap12b, ccnd1, amotl2a, tbx16, itga5, stm, her5, tdgf1, foxi1, rac1a, prp, gdf3, fzd7b,
vrtn

Gene set: non neural ectoderm
